Gene set: Kupffer's vesicle development (GO:0070121)
Species: Danio rerio
Database: FishEnrichr library GO Biological Process GeneRIF Predicted zscore
Set type: genes predicted for the term from their co-expression with genes already linked to it

Genes (71):
ahi1, ajuba, aldh1a2, amotl2a, aspm, aurka, cdc25b, cdk1, cdk2, cdkl1, cenpw, cep72, cetn4, cfap53, daw1, ddx4, dld, dmrt1, dnaaf4, drc4, dtnba, dvl2, ehd1b, elavl2, esco2,
fbl, fgf3, foxj1a, frem1b, fzd7a, gpc4, gsdf, her2, hmmr, id1, ift54, ift56, itga5, jam3b, kif11, kif17, lamb1a, ncaph, ncln, nog1, nusap1, odad3, pard6gb, pcna, piwil2,
prim1, racgap1, ror2, ruvbl2, sae1, selenoh, slc2a10, slc43a1a, smo, snai1a, snu13b, ssrp1a, sycp1, tmem67, ttk, vangl2, wee1, wls, wnt5b, yap1, ybx1
